Organism: Mus musculus
Source: Enrichr library MGI Mammalian Phenotype 2017
Set type: genes associated with a phenotype

Genes (80):
- Dab1 (disabled 1)
- C2ORF71
- Plcb4 (phospholipase C, beta 4)
- Rgs7 (regulator of G protein signaling 7)
- Elovl4 (ELOVL fatty acid elongase 4)
- Slc24a1 (solute carrier family 24 (sodium/potassium/calcium exchanger), member 1)
- Ctnna1 (catenin alpha 1)
- Irx6 (Iroquois homeobox 6)
- Dag1 (dystroglycan 1)
- Grm6 (glutamate receptor, metabotropic 6)
- Atoh7 (atonal bHLH transcription factor 7)
- Mitf (melanogenesis associated transcription factor)
- Erc2 (ELKS/RAB6-interacting/CAST family member 2)
- Rgs9 (regulator of G-protein signaling 9)
- Gucy2d (guanylate cyclase 2d)
- Grk1 (G protein-coupled receptor kinase 1)
- Cacna2d4 (calcium channel, voltage-dependent, alpha 2/delta subunit 4)
- Syne2 (spectrin repeat containing, nuclear envelope 2)
- Crx (cone-rod homeobox)
- Pde6b (phosphodiesterase 6B, cGMP, rod receptor, beta polypeptide)
- Prpf3 (pre-mRNA processing factor 3)
- Atp8a2 (ATPase, aminophospholipid transporter-like, class I, type 8A, member 2)
- Bbs10 (Bardet-Biedl syndrome 10)
- Rp1 (retinitis pigmentosa 1 (human))
- Trpm1 (transient receptor potential cation channel, subfamily M, member 1)
- Rpgr (retinitis pigmentosa GTPase regulator)
- Fscn2 (fascin actin-bundling protein 2)
- Guca1a (guanylate cyclase activator 1a (retina))
- Mertk (MER proto-oncogene tyrosine kinase)
- Ntrk2 (neurotrophic tyrosine kinase, receptor, type 2)
- Tulp1 (TUB like protein 1)
- Rdh13 (retinol dehydrogenase 13 (all-trans and 9-cis))
- Lpcat1 (lysophosphatidylcholine acyltransferase 1)
- Unc13b (unc-13 homolog B)
- Pde6d (phosphodiesterase 6D, cGMP-specific, rod, delta)
- Clcn2 (chloride channel, voltage-sensitive 2)
- Bbs1 (Bardet-Biedl syndrome 1)
- Whrn (whirlin)
- Chm (CHM Rab escort protein)
- Slc7a14 (solute carrier family 7 (cationic amino acid transporter, y+ system), member 14)
- Gnat1 (G protein subunit alpha transducin 1)
- Egflam (EGF-like, fibronectin type III and laminin G domains)
- Gabrr1 (gamma-aminobutyric acid type A receptor subunit rho 1)
- Acta2 (actin alpha 2, smooth muscle, aorta)
- Gnb3 (guanine nucleotide binding protein (G protein), beta 3)
- Spata7 (spermatogenesis associated 7)
- Rp1l1 (retinitis pigmentosa 1 homolog like 1)
- Rp2 (retinitis pigmentosa 2 homolog)
- Sag (S-antigen, retina and pineal gland (arrestin))
- THUMPD3-AS1
- Rpgrip1 (retinitis pigmentosa GTPase regulator interacting protein 1)
- Nr2e3 (nuclear receptor subfamily 2, group E, member 3)
- Sv2b (synaptic vesicle glycoprotein 2b)
- Otx2 (orthodenticle homeobox 2)
- Agtpbp1 (ATP/GTP binding protein 1)
- Rpe65 (retinal pigment epithelium 65)
- Saxo6 (stabilizer of axonemal microtubules 6)
- Nxnl1 (nucleoredoxin-like 1)
- Stra6 (stimulated by retinoic acid gene 6)
- Rom1 (rod outer segment membrane protein 1)
- Mpp4 (membrane protein, palmitoylated 4 (MAGUK p55 subfamily member 4))
- Cplx4 (complexin 4)
- Naglu (alpha-N-acetylglucosaminidase (Sanfilippo disease IIIB))
- Gngt1 (guanine nucleotide binding protein (G protein), gamma transducing activity polypeptide 1)
- Lrit3 (leucine-rich repeat, immunoglobulin-like and transmembrane domains 3)
- Prph2 (peripherin 2)
- Rho (rhodopsin)
- Cngb1 (cyclic nucleotide gated channel beta 1)
- Asic3 (acid-sensing ion channel 3)
- Rgs11 (regulator of G-protein signaling 11)
- Ranbp2 (RAN binding protein 2)
- Cabp4 (calcium binding protein 4)
- Ccdc66 (coiled-coil domain containing 66)
- Gucy2f (guanylate cyclase 2f)
- Lca5 (Leber congenital amaurosis 5 (human))
- Prom1 (prominin 1)
- Guca1b (guanylate cyclase activator 1B)
- Cacna1f (calcium channel, voltage-dependent, alpha 1F subunit)
- C1qtnf5 (C1q and tumor necrosis factor related protein 5)
- Reln (reelin)

Gene list: MP:0004021 abnormal rod electrophysiology
